Organism: Macaca mulatta
Source: Gene Ontology annotations
Aspect: molecular function
Evidence codes: IEA electronic annotation

Genes annotated directly (2):
- PNLIP (pancreatic lipase): enables, IEA
- LIPE (lipase E, hormone sensitive type): enables, IEA

GO term: all-trans-retinyl-palmitate hydrolase, all-trans-retinol forming activity
Catalysis of the reaction: all-trans-retinyl palmitate + H2O = all-trans-retinol + H+ + palmitate.
Identifier: GO:0047376
Parent terms: is a retinyl-palmitate esterase activity
